Organism: Mus musculus
Source: miEAA, GO Annotations indirect mature

microRNAs (2):
- mmu-miR-546
- mmu-miR-709

microRNA set: establishment of protein localization to chromatin (GO:0071169)
